Organism: Homo sapiens
Source: miEAA, miRPathDB Reactome mature

microRNAs (8):
hsa-miR-483-3p, hsa-miR-3152-5p, hsa-miR-146a-5p, hsa-miR-106b-5p, hsa-miR-2392, hsa-miR-21-5p, hsa-miR-302a-5p, hsa-miR-34a-5p

microRNA set: Regulated Necrosis
